MYCN (MYCN proto-oncogene, bHLH transcription factor) (part 3 of 4)
Homo sapiens, TFLink, small- and large-scale evidence

Targets, continued:
MPLKIP MPND MPO MPP1 MPP2 MPP3 MPP4 MPP7 MPPE1 MPPED1 MPPED2 MPRIP MPST MPV17 MPV17L MPV17L2 MPZ MPZL1 MPZL2 MPZL3 MR1 MRAP2 MRAS MRC1 MRC2
MRE11 MREG MRFAP1 MRFAP1L1 MRGBP MRGPRF MRGPRG MRI1 MRLN MRM1 MRM2 MRM3 MRNIP MRO MROH1 MROH2A MROH2B MROH5 MROH6 MROH7 MROH8 MRPL1 MRPL10 MRPL11 MRPL12
MRPL13 MRPL14 MRPL15 MRPL16 MRPL17 MRPL18 MRPL19 MRPL2 MRPL20 MRPL21 MRPL22 MRPL23 MRPL24 MRPL27 MRPL28 MRPL3 MRPL30 MRPL32 MRPL33 MRPL34 MRPL35 MRPL36 MRPL37 MRPL38 MRPL39
MRPL4 MRPL40 MRPL41 MRPL42 MRPL43 MRPL44 MRPL45 MRPL46 MRPL47 MRPL48 MRPL49 MRPL50 MRPL51 MRPL52 MRPL53 MRPL54 MRPL55 MRPL57 MRPL58 MRPL9 MRPS10 MRPS11 MRPS12 MRPS14 MRPS15
MRPS16 MRPS17 MRPS18A MRPS18B MRPS18C MRPS2 MRPS21 MRPS22 MRPS23 MRPS24 MRPS25 MRPS26 MRPS27 MRPS28 MRPS30 MRPS31 MRPS33 MRPS34 MRPS35 MRPS5 MRPS6 MRPS7 MRPS9 MRRF MRS2
MRTFA MRTFB MRTO4 MS4A10 MS4A13 MS4A14 MS4A3 MS4A7 MSANTD2 MSANTD3 MSANTD4 MSC MSGN1 MSH2 MSH3 MSH4 MSH5 MSH6 MSI1 MSI2 MSL1 MSL2 MSL3 MSLN MSLNL
MSMO1 MSMP MSN MSR1 MSRA MSRB1 MSRB2 MSRB3 MSS51 MST1 MST1R MSTO1 MSX1 MSX2 MT-CO1 MT-CO3 MT-CYB MT-ND1 MT-ND2 MT-ND3 MT-ND4 MT-ND4L MT-ND5 MT-ND6 MT1F
MT1HL1 MT1M MT1X MT2A MT3 MT4 MTA1 MTA2 MTA3 MTAP MTARC1 MTARC2 MTBP MTCH1 MTCH2 MTCL1 MTCL2 MTCL3 MTCP1 MTDH MTERF1 MTERF2 MTERF3 MTERF4 MTF1
MTF2 MTFMT MTFP1 MTFR1 MTFR1L MTFR2 MTG1 MTG2 MTHFD1 MTHFD1L MTHFD2 MTHFD2L MTHFR MTHFS MTHFSD MTIF2 MTIF3 MTLN MTM1 MTMR1 MTMR10 MTMR11 MTMR12 MTMR14 MTMR2
MTMR3 MTMR4 MTMR6 MTMR7 MTMR8 MTMR9 MTNAP1 MTNR1A MTNR1B MTO1 MTOR MTPAP MTPN MTR MTRES1 MTREX MTRF1 MTRF1L MTRFR MTRNR2L4 MTRR MTSS1 MTSS2 MTTP MTURN
MTUS1 MTUS2 MTX1 MTX2 MTX3 MUC1 MUC12 MUC13 MUC15 MUC16 MUC17 MUC19 MUC2 MUC20 MUC4 MUC5AC MUC5B MUC6 MUCL3 MUL1 MUS81 MUSK MUTYH MVB12A MVB12B
MVD MVK MVP MX1 MX2 MXD1 MXD3 MXD4 MXI1 MXRA7 MXRA8 MYADM MYB MYBBP1A MYBL1 MYBL2 MYBPC1 MYBPC2 MYBPHL MYC MYCBP MYCBP2 MYCBPAP MYCL MYCN
MYD88 MYDGF MYEF2 MYEOV MYG1 MYH10 MYH11 MYH14 MYH3 MYH9 MYL11 MYL12A MYL12B MYL2 MYL3 MYL4 MYL5 MYL6 MYL6B MYL9 MYLIP MYLK MYLK3 MYMK MYMX
MYNN MYO10 MYO15A MYO15B MYO18A MYO18B MYO19 MYO1A MYO1B MYO1C MYO1D MYO1E MYO1F MYO1G MYO1H MYO3A MYO3B MYO5A MYO5B MYO5C MYO6 MYO7A MYO7B MYO9A MYO9B
MYOC MYOCD MYOF MYOG MYOM1 MYOM2 MYOM3 MYORG MYOZ3 MYPN MYPOP MYRF MYRFL MYRIP MYSM1 MYT1 MYT1L MYZAP MZF1 MZT1 MZT2A MZT2B N4BP1 N4BP2 N4BP2L1
N4BP2L2 N4BP3 NAA10 NAA11 NAA15 NAA16 NAA20 NAA25 NAA30 NAA35 NAA38 NAA40 NAA50 NAA60 NAA80 NAAA NAALAD2 NAALADL2 NAB1 NAB2 NABP1 NABP2 NACA NACA2 NACAD
NACC1 NACC2 NADK NADK2 NADSYN1 NAE1 NAF1 NAGA NAGK NAGLU NAGPA NAGS NAIF1 NALCN NALF1 NALF2 NAMPT NANOS1 NANOS3 NANP NANS NAP1L1 NAP1L3 NAP1L4 NAP1L5
NAPA NAPB NAPEPLD NAPG NAPRT NARF NARS1 NARS2 NASP NAT10 NAT14 NAT16 NAT9 NATD1 NAV1 NAV2 NAXD NAXE NBAS NBDY NBEA NBEAL1 NBEAL2 NBL1 NBN
NBPF1 NBPF11 NBPF12 NBPF15 NBPF19 NBPF26 NBPF3 NBPF9 NBR1 NCALD NCAM1 NCAM2 NCAN NCAPD2 NCAPD3 NCAPG NCAPG2 NCAPH NCAPH2 NCBP1 NCBP2 NCBP2AS2 NCBP2L NCBP3 NCCRP1
NCDN NCEH1 NCF4 NCK1 NCK2 NCKAP1 NCKAP1L NCKAP5 NCKAP5L NCKIPSD NCLN NCOA1 NCOA2 NCOA3 NCOA4 NCOA5 NCOA6 NCOA7 NCOR1 NCOR2 NCR1 NCR3LG1 NCS1 NCSTN NDC1
NDC80 NDE1 NDEL1 NDFIP1 NDFIP2 NDNF NDOR1 NDP NDRG1 NDRG2 NDRG3 NDRG4 NDST1 NDST2 NDST3 NDST4 NDUFA1 NDUFA10 NDUFA11 NDUFA12 NDUFA13 NDUFA2 NDUFA3 NDUFA5 NDUFA6
NDUFA7 NDUFA8 NDUFA9 NDUFAB1 NDUFAF1 NDUFAF2 NDUFAF3 NDUFAF4 NDUFAF5 NDUFAF6 NDUFAF7 NDUFAF8 NDUFB1 NDUFB10 NDUFB11 NDUFB2 NDUFB3 NDUFB4 NDUFB5 NDUFB6 NDUFB7 NDUFB8 NDUFB9 NDUFC1 NDUFC2
NDUFC2-KCTD14 NDUFS1 NDUFS2 NDUFS3 NDUFS4 NDUFS5 NDUFS6 NDUFS7 NDUFS8 NDUFV1 NDUFV2 NDUFV3 NEB NEBL NECAB1 NECAB2 NECAB3 NECAP1 NECAP2 NECTIN1 NECTIN2 NECTIN3 NEDD1 NEDD4 NEDD4L
NEDD8 NEDD8-MDP1 NEDD9 NEFH NEFL NEFM NEGR1 NEIL1 NEIL2 NEIL3 NEK1 NEK10 NEK11 NEK2 NEK3 NEK4 NEK5 NEK6 NEK7 NEK8 NEK9 NELFA NELFB NELFCD NELFE
NELL1 NELL2 NEMF NEMP1 NEMP2 NENF NEO1 NES NET1 NETO1 NETO2 NEU1 NEU2 NEU3 NEU4 NEURL1 NEURL1B NEURL2 NEURL3 NEURL4 NEUROD1 NEUROD2 NEUROG1 NEUROG2 NEXN
NF1 NF2 NFAM1 NFASC NFAT5 NFATC1 NFATC2 NFATC2IP NFATC3 NFATC4 NFE2 NFE2L1 NFE2L2 NFE2L3 NFIA NFIB NFIC NFIL3 NFIX NFKB1 NFKB2 NFKBIA NFKBIB NFKBID NFKBIE
NFKBIL1 NFKBIZ NFRKB NFS1 NFU1 NFX1 NFXL1 NFYA NFYB NFYC NGB NGDN NGEF NGF NGFR NGLY1 NGRN NHEJ1 NHERF1 NHERF2 NHLH1 NHLH2 NHLRC1 NHLRC2 NHLRC3
NHLRC4 NHP2 NHS NHSL1 NHSL2 NHSL3 NIBAN1 NIBAN2 NIBAN3 NICN1 NICOL1 NID1 NID2 NIF3L1 NIFK NIM1K NIN NINJ1 NINJ2 NINL NIP7 NIPA1 NIPA2 NIPAL1 NIPAL2
NIPAL3 NIPAL4 NIPBL NIPSNAP1 NIPSNAP2 NIPSNAP3A NIPSNAP3B NISCH NIT1 NIT2 NKAIN1 NKAIN2 NKAIN3 NKAIN4 NKAP NKAPD1 NKAPL NKD1 NKD2 NKIRAS1 NKIRAS2 NKPD1 NKRF NKTR NKX2-1
NKX2-2 NKX2-3 NKX2-4 NKX2-5 NKX2-6 NKX3-1 NKX3-2 NKX6-1 NKX6-3 NLE1 NLGN1 NLGN2 NLGN3 NLGN4X NLK NLN NLRC4 NLRC5 NLRP1 NLRP12 NLRP14 NLRP2 NLRP3 NLRP4 NLRP7
NLRX1 NMB NMBR NMD3 NME1 NME2 NME3 NME4 NME5 NME6 NME7 NME8 NME9 NMI NMNAT1 NMNAT2 NMNAT3 NMRAL1 NMRK1 NMS NMT1 NMT2 NMU NMUR1 NMUR2
NNAT NNMT NNT NOA1 NOAZFP NOB1 NOC2L NOC3L NOC4L NOCT NOD1 NOD2 NODAL NOG NOL10 NOL11 NOL12 NOL3 NOL4 NOL4L NOL6 NOL7 NOL8 NOL9 NOLC1
NOM1 NOMO1 NOMO2 NOMO3 NONO NOP10 NOP14 NOP16 NOP2 NOP53 NOP56 NOP58 NOP9 NOPCHAP1 NOS1 NOS1AP NOS2 NOS3 NOSIP NOTCH1 NOTCH2 NOTCH2NLA NOTCH3 NOTCH4 NOTUM
NOVA1 NOVA2 NOX4 NOX5 NOXA1 NOXO1 NOXRED1 NPAS1 NPAS2 NPAS3 NPAS4 NPAT NPB NPBWR1 NPBWR2 NPC1 NPC2 NPDC1 NPEPL1 NPEPPS NPFF NPFFR1 NPFFR2 NPHP1 NPHP3
NPHP4 NPHS1 NPIPB11 NPIPB2 NPL NPLOC4 NPM1 NPM2 NPM3 NPNT NPPA NPPB NPPC NPR1 NPR2 NPR3 NPRL2 NPRL3 NPSR1 NPTN NPTX1 NPTX2 NPTXR NPW NPY
NPY1R NPY2R NPY5R NQO1 NQO2 NR0B1 NR0B2 NR1D1 NR1D2 NR1H2 NR1H3 NR1I2 NR1I3 NR2C1 NR2C2 NR2C2AP NR2E1 NR2F1 NR2F2 NR2F6 NR3C1 NR3C2 NR4A1 NR4A2 NR4A3
NR5A1 NR6A1 NRARP NRAS NRBF2 NRBP1 NRBP2 NRCAM NRDC NRDE2 NREP NRF1 NRG1 NRG2 NRG3 NRG4 NRGN NRIP1 NRIP3 NRL NRM NRN1 NRN1L NRP1 NRP2
NRROS NRSN1 NRSN2 NRTN NRXN1 NRXN2 NRXN3 NSA2 NSD1 NSD2 NSD3 NSDHL NSFL1C NSG1 NSG2 NSL1 NSMAF NSMCE1 NSMCE2 NSMCE3 NSMCE4A NSMF NSRP1 NSUN2 NSUN3
NSUN4 NSUN5 NSUN6 NSUN7 NT5C NT5C1A NT5C2 NT5C3A NT5C3B NT5DC1 NT5DC2 NT5DC3 NT5DC4 NT5E NT5M NTAN1 NTAQ1 NTF3 NTF4 NTHL1 NTM NTMT1 NTN1 NTN3 NTN4
NTNG1 NTNG2 NTPCR NTRK1 NTRK2 NTRK3 NTSR1 NUAK1 NUAK2 NUB1 NUBP1 NUBP2 NUBPL NUCB1 NUCB2 NUCKS1 NUCLEOLIN NUDC NUDCD1 NUDCD2 NUDCD3 NUDT1 NUDT10 NUDT11 NUDT12
NUDT13 NUDT14 NUDT15 NUDT16 NUDT16L1 NUDT17 NUDT18 NUDT19 NUDT2 NUDT21 NUDT22 NUDT3 NUDT4 NUDT4B NUDT5 NUDT6 NUDT7 NUDT8 NUDT9 NUF2 NUFIP1 NUFIP2 NUMA1 NUMB NUMBL
NUP107 NUP133 NUP153 NUP155 NUP160 NUP188 NUP205 NUP210 NUP210L NUP214 NUP35 NUP37 NUP42 NUP43 NUP50 NUP54 NUP58 NUP62 NUP62CL NUP85 NUP88 NUP93 NUP98 NUS1 NUSAP1
NUTF2 NUTM1 NVL NWD2 NXF1 NXN NXNL2 NXPE1 NXPE3 NXPH1 NXPH2 NXPH3 NXPH4 NXT1 NXT2 NYAP1 NYAP2 NYNRIN OAF OARD1 OAS1 OAS3 OASL OAT OAZ1
OAZ2 OAZ3 OBI1 OBSCN OBSCN-AS1 OBSL1 OCA2 OCC1 OCEL1 OCIAD1 OCIAD2 OCLN OCM2 OCRL ODAD1 ODAD2 ODAD3 ODAD4 ODAPH ODC1 ODF1 ODF2 ODF2L ODR4 OFCC1
OFD1 OGA OGDH OGDHL OGFOD1 OGFOD2 OGFOD3 OGFR OGFRL1 OGG1 OGT OIP5 OLA1 OLFM1 OLFM2 OLFM3 OLFML2A OLFML2B OLFML3 OLIG1 OLIG2 OLR1 OMA1 OMP ONECUT1
ONECUT2 OOEP OPA1 OPA3 OPALIN OPCML OPHN1 OPN1LW OPN3 OPN5 OPRD1 OPRL1 OPRM1 OPTC OPTN OR10G7 OR10H2 OR10K1 OR11L1 OR13C4 OR13C8 OR13D1 OR13J1 OR1F1 OR1J1
OR1L6 OR2H1 OR2J2 OR2L2 OR3A1 OR4N2 OR4X2 OR51D1 OR51Q1 OR51T1 OR51V1 OR56B4 OR5A1 OR5AP2 OR6B3 OR6J1 OR6K3 OR7A5 OR8J3 OR8S1 OR9Q1 ORAI1 ORAI2 ORAI3 ORC1
ORC2 ORC3 ORC4 ORC5 ORC6 ORMDL1 ORMDL2 ORMDL3 OS9 OSBP OSBP2 OSBPL10 OSBPL11 OSBPL1A OSBPL2 OSBPL3 OSBPL5 OSBPL6 OSBPL7 OSBPL8 OSBPL9 OSCAR OSCP1 OSER1 OSGEP
OSGEPL1 OSGIN1 OSGIN2 OSM OSMR OSR1 OSR2 OST4 OSTC OSTF1 OSTM1 OTOF OTOG OTOP2 OTOP3 OTOS OTP OTUB1 OTUB2 OTUD1 OTUD3 OTUD4 OTUD5 OTUD6B OTUD7A
OTUD7B OTULIN OTULINL OTX1 OVCA2 OVCH1 OVCH2 OVGP1 OVOL1 OXA1L OXCT1 OXCT2 OXER1 OXGR1 OXLD1 OXNAD1 OXR1 OXSM OXSR1 OXT OXTR P2RX1 P2RX2 P2RX3 P2RX4
P2RX5 P2RX6 P2RX7 P2RY1 P2RY12 P2RY2 P2RY6 P2RY8 P3H1 P3H2 P3H3 P3H4 P3R3URF P3R3URF-PIK3R3 P4HA1 P4HA2 P4HA3 P4HB P4HTM PA2G4 PAAF1 PAAT PABIR1 PABIR2 PABIR3
PABPC1 PABPC1L PABPC3 PABPC4 PABPC4L PABPC5 PABPN1 PACC1 PACRG PACRGL PACS1 PACS2 PACSIN1 PACSIN2 PACSIN3 PADI1 PADI2 PAF1 PAFAH1B1 PAFAH1B2 PAFAH1B3 PAFAH2 PAG1 PAGE1 PAGE4
PAGE5 PAGR1 PAH PAICS PAIP1 PAIP2 PAIP2B PAK1 PAK1IP1 PAK2 PAK3 PAK4 PAK5 PAK6 PALB2 PALD1 PALLD PALM PALM2AKAP2 PALM3 PALMD PALS1 PALS2 PAM PAM16
PAMR1 PAN2 PAN3 PANK1 PANK2 PANK3 PANK4 PANO1 PANX1 PANX2 PAOX PAPLN PAPOLA PAPOLB PAPOLG PAPSS1 PAPSS2 PAQR3 PAQR4 PAQR5 PAQR6 PAQR8 PAQR9 PARD3 PARD3B
PARD6A PARD6B PARD6G PARG PARK7 PARL PARM1 PARN PARP1 PARP10 PARP11 PARP12 PARP14 PARP15 PARP16 PARP2 PARP3 PARP4 PARP6 PARP8 PARP9 PARPBP PARS2 PARVA PARVB
PARVG PASK PATJ PATL1 PATL2 PATZ1 PAWR PAX1 PAX3 PAX4 PAX5 PAX6 PAX8 PAXBP1 PAXIP1 PAXX PBDC1 PBK PBLD PBRM1 PBX1 PBX2 PBX3 PBX4 PBXIP1
PC PCARE PCBD1 PCBD2 PCBP1 PCBP2 PCBP3 PCBP4 PCCA PCCB PCDH1 PCDH10 PCDH11X PCDH12 PCDH15 PCDH17 PCDH18 PCDH19 PCDH7 PCDH8 PCDH9 PCDHA10 PCDHA11 PCDHA3 PCDHA4
PCDHA7 PCDHA8 PCDHA9 PCDHAC1 PCDHAC2 PCDHB14 PCDHB16 PCDHB2 PCDHB3 PCDHB4 PCDHB5 PCDHB6 PCDHB8 PCDHGA1 PCDHGA11 PCDHGA7 PCDHGA8 PCDHGA9 PCDHGB1 PCDHGB2 PCDHGB5 PCDHGB6 PCDHGB7 PCDHGC3 PCDHGC5
PCED1A PCED1B PCF11 PCGF1 PCGF2 PCGF3 PCGF5 PCGF6 PCID2 PCIF1 PCK1 PCK2 PCLAF PCLO PCM1 PCMT1 PCMTD1 PCMTD2 PCNA PCNP PCNT PCNX1 PCNX2 PCNX3 PCNX4
PCOLCE PCOLCE2 PCP4 PCSK1 PCSK1N PCSK2 PCSK4 PCSK5 PCSK6 PCSK7 PCSK9 PCTP PCYOX1 PCYOX1L PCYT1A PCYT1B PCYT2 PDAP1 PDCD1 PDCD10 PDCD11 PDCD1LG2 PDCD2 PDCD2L PDCD4
PDCD5 PDCD6 PDCD6IP PDCD7 PDCL PDCL2 PDCL3 PDE10A PDE11A PDE12 PDE1B PDE1C PDE2A PDE3A PDE3B PDE4A PDE4B PDE4C PDE4D PDE4DIP PDE5A PDE6B PDE6D PDE7A PDE7B
PDE8A PDE8B PDE9A PDF PDGFA PDGFB PDGFC PDGFD PDGFRA PDGFRB PDHA1 PDHA2 PDHB PDHX PDIA2 PDIA3 PDIA4 PDIA5 PDIA6 PDIK1L PDK1 PDK2 PDK3 PDK4 PDLIM1
PDLIM2 PDLIM3 PDLIM4 PDLIM5 PDLIM7 PDP1 PDP2 PDPK1 PDPN PDPR PDRG1 PDS5A PDS5B PDSS1 PDSS2 PDX1 PDXDC1 PDXK PDXP PDYN PDZD11 PDZD2 PDZD4 PDZD7 PDZD8
PDZD9 PDZK1 PDZK1IP1 PDZRN3 PEA15 PEAK1 PEAR1 PEBP1 PEBP4 PECAM1 PECR PEDS1 PEDS1-UBE2V1 PEF1 PEG10 PEG3 PELI1 PELI2 PELI3 PELO PELP1 PEMT PENK PEPD PER1
PER2 PER3 PERCC1 PERM1 PERP PES1 PET100 PET117 PEX1 PEX10 PEX11A PEX11B PEX11G PEX12 PEX13 PEX14 PEX16 PEX19 PEX2 PEX26 PEX3 PEX39 PEX5 PEX5L PEX6
PEX7 PFAS PFDN1 PFDN2 PFDN4 PFDN5 PFDN6 PFKFB1 PFKFB2 PFKFB3 PFKFB4 PFKL PFKM PFKP PFN1 PFN2 PFN3 PFN4 PGA3 PGA5 PGAM1 PGAM2 PGAM5 PGAP1 PGAP2
PGAP3 PGAP4 PGAP6 PGBD1 PGBD2 PGBD3 PGBD4 PGBD5 PGC PGCKA1 PGD PGF PGGHG PGGT1B PGK1 PGLS PGLYRP2 PGLYRP3 PGLYRP4 PGM1 PGM2 PGM2L1 PGM3 PGP PGPEP1
PGRMC1 PGRMC2 PGS1 PHACTR1 PHACTR2 PHACTR3 PHACTR4 PHAF1 PHAX PHB1 PHB2 PHC1 PHC2 PHC3 PHETA1 PHETA2 PHF1 PHF10 PHF11 PHF12 PHF13 PHF14 PHF19 PHF2 PHF20
PHF20L1 PHF21A PHF21B PHF23 PHF24 PHF3 PHF5A PHF6 PHF7 PHF8 PHGDH PHIP PHKA1 PHKA2 PHKB PHKG1 PHKG2 PHLDA1 PHLDA2 PHLDA3 PHLDB1 PHLDB2 PHLDB3 PHLPP1 PHLPP2
PHOSPHO1 PHOSPHO2 PHOX2A PHOX2B PHPT1 PHRF1 PHTF1 PHTF2 PHYH PHYHD1 PHYHIP PHYHIPL PHYKPL PI16 PI4K2A PI4K2B PI4KA PI4KB PIANP PIAS1 PIAS2 PIAS3 PIAS4 PIBF1 PICALM
PICK1 PID1 PIDD1 PIERCE1 PIERCE2 PIEZO1 PIEZO2 PIF1 PIGA PIGB PIGBOS1 PIGC PIGF PIGG PIGH PIGK PIGL PIGM PIGN PIGO PIGP PIGQ PIGR PIGS PIGT
PIGU PIGV PIGW PIGX PIGY PIGZ PIH1D1 PIH1D2 PIK3AP1 PIK3C2A PIK3C2B PIK3C3 PIK3CA PIK3CB PIK3CD PIK3IP1 PIK3R1 PIK3R2 PIK3R3 PIK3R4 PIK3R5 PIK3R6 PIKFYVE PILRA PILRB
PIM1 PIM2 PIM3 PIMREG PIN1 PIN4 PINK1 PINLYP PINX1 PIP PIP4K2A PIP4K2B PIP4K2C PIP4P1 PIP4P2 PIP5K1A PIP5K1B PIP5K1C PIP5KL1 PIPOX PIR PISD PITHD1 PITPNA PITPNB
PITPNC1 PITPNM1 PITPNM2 PITPNM3 PITRM1 PITX1 PITX2 PITX3 PIWIL1 PIWIL2 PIWIL3 PIWIL4 PJA1 PJA2 PJVK PKD1 PKD1L1 PKD1L2 PKD2 PKD2L1 PKD2L2 PKDCC PKHD1L1 PKIA PKIB
PKIG PKLR PKM PKMYT1 PKN1 PKN2 PKN3 PKNOX1 PKNOX2 PKP1 PKP2 PKP3 PKP4 PLA2G12A PLA2G12B PLA2G15 PLA2G1B PLA2G3 PLA2G4B PLA2G4C PLA2G4D PLA2G4F PLA2G5 PLA2G6 PLA2R1
PLAA PLAAT1 PLAAT3 PLAAT5 PLAC1 PLAC8 PLAC9 PLAG1 PLAGL1 PLAGL2 PLAT PLAU PLAUR PLB1 PLBD1 PLBD2 PLCB1 PLCB2 PLCB3 PLCB4 PLCD1 PLCD3 PLCD4 PLCE1 PLCG1
PLCG2 PLCH1 PLCH2 PLCL1 PLCL2 PLCXD1 PLCXD2 PLCXD3 PLD1 PLD2 PLD3 PLD4 PLD5 PLD6 PLEC PLEK2 PLEKHA1 PLEKHA2 PLEKHA3 PLEKHA4 PLEKHA5 PLEKHA6 PLEKHA7 PLEKHA8 PLEKHB1
PLEKHB2 PLEKHD1 PLEKHF1 PLEKHF2 PLEKHG1 PLEKHG2 PLEKHG3 PLEKHG4 PLEKHG4B PLEKHG5 PLEKHG6 PLEKHG7 PLEKHH1 PLEKHH2 PLEKHH3 PLEKHJ1 PLEKHM1 PLEKHM2 PLEKHM3 PLEKHO1 PLEKHO2 PLG PLGRKT PLIN2 PLIN3
PLIN4 PLIN5 PLK1 PLK2 PLK3 PLK4 PLK5 PLLP PLOD1 PLOD2 PLOD3 PLP1 PLP2 PLPBP PLPP1 PLPP2 PLPP3 PLPP4 PLPP5 PLPP6 PLPP7 PLPPR1 PLPPR2 PLPPR3 PLPPR4
PLPPR5 PLRG1 PLS1 PLS3 PLSCR1 PLSCR2 PLSCR3 PLSCR4 PLTP PLXDC1 PLXDC2 PLXNA2 PLXNA3 PLXNA4 PLXNB1 PLXNB2 PLXNB3 PLXNC1 PLXND1 PM20D1 PM20D2 PMAIP1 PMEL PMEPA1 PMF1
PMFBP1 PML PMM1 PMM2 PMP22 PMPCA PMPCB PMS1 PMS2 PMVK PNCK PNISR PNKD PNKP PNLDC1 PNLIPRP1 PNLIPRP2 PNMA1 PNMA2 PNMA3 PNMA6E PNMA8A PNMA8B PNMA8C PNMT
PNN PNO1 PNOC PNP PNPLA2 PNPLA3 PNPLA4 PNPLA6 PNPLA7 PNPLA8 PNPO PNPT1 PNRC1 PNRC2 POC1A POC1B POC1B-GALNT4 POC5 PODNL1 PODXL PODXL2 POF1B POFUT1 POFUT2 POFUT3
POFUT4 POGK POGLUT1 POGLUT2 POGLUT3 POGZ POLA1 POLA2 POLB POLD1 POLD2 POLD3 POLD4 POLDIP2 POLDIP3 POLE POLE2 POLE3 POLE4 POLG POLG2 POLH POLI POLK POLL
POLM POLN POLQ POLR1A POLR1B POLR1C POLR1D POLR1E POLR1F POLR1G POLR1H POLR2A POLR2B POLR2C POLR2D POLR2E POLR2F POLR2G POLR2H POLR2I POLR2J POLR2J2 POLR2J3 POLR2K POLR2L
POLR2M POLR3A POLR3B POLR3C POLR3D POLR3E POLR3F POLR3G POLR3GL POLR3H POLR3K POLRMT POM121 POM121C POM121L2 POMGNT1 POMGNT2 POMK POMP POMT1 POMT2 POMZP3 PON1 PON2 POP1
POP4 POP5 POP7 POPDC1 POPDC2 POPDC3 POR PORCN POSTN POT1 POTEF POTEH POU2F1 POU2F2 POU2F3 POU3F1 POU3F2 POU3F3 POU4F1 POU4F2 POU4F3 POU5F1 POU6F1 POU6F2 PPA1
PPA2 PPAN PPARA PPARD PPARG PPARGC1A PPARGC1B PPAT PPCDC PPCS PPDPF PPDPFL PPEF1 PPEF2 PPFIA1 PPFIA2 PPFIA3 PPFIA4 PPFIBP1 PPFIBP2 PPHLN1 PPIA PPIB PPIC PPID
PPIE PPIF PPIG PPIH PPIL1 PPIL2 PPIL3 PPIL4 PPIL6 PPIP5K2 PPL PPM1A PPM1B PPM1D PPM1E PPM1F PPM1G PPM1H PPM1J PPM1K PPM1L PPM1M PPM1N PPME1 PPOX
PPP1CA PPP1CB PPP1CC PPP1R10 PPP1R11 PPP1R12A PPP1R12B PPP1R12C PPP1R13B PPP1R13L PPP1R14A PPP1R14B PPP1R14D PPP1R15A PPP1R15B PPP1R16A PPP1R16B PPP1R17 PPP1R18 PPP1R1A PPP1R1B PPP1R2 PPP1R21 PPP1R26 PPP1R2B
PPP1R35 PPP1R36 PPP1R37 PPP1R3B PPP1R3C PPP1R3D PPP1R3E PPP1R3F PPP1R3G PPP1R42 PPP1R7 PPP1R8 PPP1R9A PPP1R9B PPP2CA PPP2CB PPP2R1A PPP2R1B PPP2R2A PPP2R2B PPP2R2C PPP2R2D PPP2R3A PPP2R3B PPP2R3C
PPP2R5A PPP2R5B PPP2R5C PPP2R5D PPP2R5E PPP3CA PPP3CB PPP3CC PPP3R1 PPP3R2 PPP4C PPP4R1 PPP4R2 PPP4R3A PPP4R3B PPP4R3C PPP4R4 PPP5C PPP5D1P PPP6C PPP6R1 PPP6R2 PPP6R3 PPRC1 PPT1
PPT2 PPTC7 PPWD1 PQBP1 PRADC1 PRAF2 PRAG1 PRAM1 PRAME PRAMEF17 PRAMEF19 PRC1 PRCC PRCD PRCP PRDM1 PRDM10 PRDM11 PRDM12 PRDM15 PRDM16 PRDM2 PRDM4 PRDM5 PRDM6
PRDM8 PRDX1 PRDX2 PRDX3 PRDX4 PRDX5 PRDX6 PREB PRELID1 PRELID2 PRELID3A PRELID3B PRELP PREP PREPL PREX1 PREX2 PRG2 PRH1 PRICKLE1 PRICKLE2 PRICKLE3 PRICKLE4 PRIM1 PRIM2
PRIMA1 PRIMPOL PRKAA1 PRKAA2 PRKAB1 PRKAB2 PRKACA PRKACB PRKAG1 PRKAG2 PRKAG3 PRKAR1A PRKAR1B PRKAR2A PRKAR2B PRKCA PRKCB PRKCD PRKCE PRKCG PRKCH PRKCI PRKCQ PRKCSH PRKCZ
PRKD1 PRKD2 PRKD3 PRKDC PRKG1 PRKG2 PRKN PRKRA PRKRIP1 PRKX PRLHR PRLR PRMT1 PRMT2 PRMT2IP PRMT3 PRMT5 PRMT6 PRMT7 PRMT8 PRMT9 PRND PRNP PRNT PROB1
PROC PROCA1 PROCR PRODH2 PROK1 PROK2 PROKR1 PROM1 PROM2 PROP1 PRORP PROS1 PROSER1 PROSER2 PROSER3 PROX1 PROX2 PROZ PRP4K PRPF18 PRPF19 PRPF3 PRPF31 PRPF38A PRPF38B
PRPF39 PRPF4 PRPF40A PRPF40B PRPF6 PRPF8 PRPH PRPS1 PRPS2 PRPSAP1 PRPSAP2 PRR11 PRR12 PRR13 PRR14 PRR14L PRR15 PRR16 PRR19 PRR20A PRR20B PRR20C PRR20D PRR20E PRR27
PRR29 PRR3 PRR34 PRR35 PRR36 PRR4 PRR5 PRR5-ARHGAP8 PRR5L PRR7 PRR9 PRRC1 PRRC2A PRRC2B PRRC2C PRRG1 PRRG2 PRRG3 PRRG4 PRRT1 PRRT1B PRRT2 PRRT3 PRRT4 PRRX1
PRRX2 PRSS12 PRSS16 PRSS2 PRSS21 PRSS23 PRSS27 PRSS3 PRSS33 PRSS35 PRSS36 PRSS38 PRSS41 PRSS45P PRSS48 PRSS50 PRSS51 PRSS53 PRSS55 PRSS56 PRSS57 PRSS8 PRTFDC1 PRTG PRTN3
PRUNE1 PRUNE2 PRX PRXL2A PRXL2B PRXL2C PSAP PSAT1 PSCA PSD PSD3 PSD4 PSEN1 PSEN2 PSENEN PSG11 PSG2 PSG4 PSG6 PSG8 PSIP1 PSKH1 PSMA1 PSMA2 PSMA3
PSMA4 PSMA5 PSMA6 PSMA7 PSMA8 PSMB1 PSMB10 PSMB2 PSMB3 PSMB4 PSMB5 PSMB6 PSMB7 PSMB8 PSMB9 PSMC1 PSMC2 PSMC3 PSMC3IP PSMC4 PSMC5 PSMC6 PSMD1 PSMD10 PSMD11
PSMD12 PSMD13 PSMD14 PSMD2 PSMD3 PSMD4 PSMD5 PSMD6 PSMD7 PSMD8 PSMD9 PSME1 PSME2 PSME3 PSME3IP1 PSME4 PSMF1 PSMG1 PSMG2 PSMG3 PSMG4 PSORS1C1 PSPC1 PSPH PSRC1
PSTK PSTPIP1 PSTPIP2 PTAR1 PTBP1 PTBP2 PTBP3 PTCD1 PTCD2 PTCD3 PTCH1 PTCH2 PTCHD1 PTCHD3 PTCHD4 PTCRA PTDSS1 PTDSS2 PTEN PTGDR PTGDS PTGER1 PTGER2 PTGER3 PTGER4
PTGES PTGES2 PTGES3 PTGES3L PTGFR PTGFRN PTGIR PTGIS PTGR1 PTGR2 PTGR3 PTGS1 PTGS2 PTH1R PTH2R PTHLH PTK2 PTK2B PTK6 PTK7 PTMA PTMS PTN PTOV1 PTP4A1
PTP4A2 PTP4A3 PTPA PTPDC1 PTPMT1 PTPN1 PTPN11 PTPN12 PTPN13 PTPN14 PTPN18 PTPN2 PTPN21 PTPN22 PTPN23 PTPN3 PTPN4 PTPN5 PTPN6 PTPN7 PTPN9 PTPRA PTPRB PTPRCAP PTPRD
PTPRE PTPRF PTPRG PTPRH PTPRJ PTPRK PTPRM PTPRN PTPRN2 PTPRO PTPRR PTPRS PTPRT PTPRU PTPRZ1 PTRH1 PTRH2 PTRHD1 PTS PTTG1 PTTG1IP PTX3 PUDP PUF60 PUM1
PUM2 PUM3 PURA PURB PURG PUS1 PUS10 PUS3 PUS7 PUS7L PUSL1 PVALB PVALEF PVR PVRIG PWP1 PWP2 PWWP2A PWWP2B PWWP3A PXDC1 PXDN PXDNL PXK PXMP2
PXMP4 PXN PXT1 PXYLP1 PYCARD PYCR1 PYCR2 PYCR3 PYDC2 PYGB PYGL PYGM PYGO1 PYGO2 PYM1 PYROXD1 PYROXD2 PYURF PZP QARS1 QDPR QKI QNG1 QPCT QPCTL
QPRT QRFP QRFPR QRICH1 QRICH2 QRSL1 QSER1 QSOX1 QSOX2 QTGAL QTMAN QTRT1 QTRT2 R3HCC1 R3HCC1L R3HDM1 R3HDM2 R3HDM4 R3HDML RAB10 RAB11A RAB11B RAB11FIP1 RAB11FIP2 RAB11FIP3
RAB11FIP4 RAB11FIP5 RAB12 RAB13 RAB14 RAB15 RAB17 RAB18 RAB1A RAB1B RAB20 RAB21 RAB22A RAB23 RAB24 RAB26 RAB27A RAB27B RAB28 RAB29 RAB2A RAB2B RAB30 RAB31 RAB32
RAB33A RAB33B RAB34 RAB35 RAB36 RAB37 RAB38 RAB39A RAB39B RAB3A RAB3B RAB3C RAB3D RAB3GAP1 RAB3GAP2 RAB3IL1 RAB3IP RAB40B RAB40C RAB42 RAB4A RAB4B RAB5A RAB5B RAB5C
RAB5IF RAB6A RAB6B RAB6C RAB7A RAB7B RAB8A RAB8B RAB9A RAB9B RABAC1 RABEP1 RABEP2 RABEPK RABGAP1 RABGAP1L RABGEF1 RABGGTA RABGGTB RABIF RABL2A RABL2B RABL3 RABL6 RAC1
RAC2 RAC3 RACGAP1 RACK1 RAD1 RAD17 RAD18 RAD21 RAD21L1 RAD23A RAD23B RAD50 RAD51 RAD51AP1 RAD51AP2 RAD51B RAD51C RAD51D RAD52 RAD54B RAD54L RAD54L2 RAD9A RAD9B RADIL
RADX RAE1 RAET1E RAET1G RAET1L RAF1 RAG1 RAG2 RAI1 RAI14 RAI2 RALA RALB RALBP1 RALGAPA1 RALGAPA2 RALGAPB RALGDS RALGPS1 RALGPS2 RALY RALYL RAMAC RAMP1 RAMP2
RAMP3 RAN RANBP1 RANBP10 RANBP17 RANBP2 RANBP3 RANBP3L RANBP6 RANBP9 RANGAP1 RANGRF RAP1A RAP1B RAP1GAP RAP1GAP2 RAP1GDS1 RAP2A RAP2B RAP2C RAPGEF1 RAPGEF2 RAPGEF3 RAPGEF4 RAPGEF5
RAPGEF6 RAPGEFL1 RAPH1 RAPSN RARA RARB RARG RARRES1 RARRES2 RARS1 RARS2 RASA1 RASA2 RASA3 RASA4 RASAL1 RASAL2 RASAL3 RASD1 RASD2 RASEF RASGEF1A RASGEF1B RASGEF1C RASGRF1
RASGRF2 RASGRP1 RASGRP2 RASGRP3 RASIP1 RASL10A RASL10B RASL11A RASL11B RASL12 RASSF1 RASSF10 RASSF2 RASSF3 RASSF4 RASSF5 RASSF6 RASSF7 RASSF8 RAVER1 RAVER2 RB1 RB1CC1 RBAK RBAK-RBAKDN
RBBP4 RBBP5 RBBP6 RBBP7 RBBP8 RBBP8NL RBBP9 RBCK1 RBFA RBFOX1 RBFOX2 RBFOX3 RBIS RBKS RBL1 RBL2 RBM10 RBM11 RBM12 RBM12B RBM14 RBM15 RBM15B RBM17 RBM18
RBM19 RBM20 RBM22 RBM23 RBM24 RBM25 RBM26 RBM27 RBM28 RBM3 RBM33 RBM34 RBM38 RBM39 RBM4 RBM41 RBM42 RBM43 RBM44 RBM45 RBM46 RBM47 RBM48 RBM4B RBM5
RBM6 RBM7 RBM8A RBMS1 RBMS2 RBMS3 RBMX RBMX2 RBMXL1 RBMXL3 RBP1 RBP2 RBP3 RBP5 RBPJ RBPJL RBPMS RBPMS2 RBSN RBX1 RC3H1 RC3H2 RCAN1 RCAN2 RCAN3
RCBTB1 RCBTB2 RCC1 RCC1L RCC2 RCCD1 RCE1 RCHY1 RCL1 RCN1 RCN2 RCN3 RCOR1 RCOR2 RCOR3 RCVRN RD3 RDH10 RDH11 RDH12 RDH13 RDH14 RDH16 RDH5 RDH8
RDM1 RDX REC114 REC8 RECK RECQL RECQL4 RECQL5 REDIC1 REELD1 REEP1 REEP2 REEP3 REEP4 REEP5 REEP6 REG4 REL RELA RELB RELCH RELL1 RELL2 RELN RELT
REN RENBP REPIN1 REPS1 REPS2 RER1 RERE RERG RERGL RESF1 RESP18 REST RET RETREG1 RETREG2 RETREG3 RETSAT REV1 REV3L REX1BD REXO1 REXO2 REXO4 REXO5 RFC1
RFC2 RFC3 RFC4 RFC5 RFESD RFFL RFK RFLNA RFNG RFPL1 RFPL2 RFT1 RFTN1 RFWD3 RFX1 RFX2 RFX3 RFX4 RFX5 RFX7 RFX8 RFXANK RFXAP RGCC RGL1
RGL2 RGL3 RGMA RGMB RGP1 RGPD4 RGPD8 RGS10 RGS11 RGS12 RGS14 RGS16 RGS17 RGS19 RGS2 RGS20 RGS22 RGS3 RGS4 RGS5 RGS6 RGS7 RGS8 RGS9 RGS9BP
RGSL1 RHBDD1 RHBDD2 RHBDD3 RHBDF1 RHBDF2 RHBDL1 RHBDL3 RHBG RHCE RHCG RHEB RHEBL1 RHEX RHNO1 RHOA RHOB RHOBTB1 RHOBTB2 RHOBTB3 RHOC RHOD RHOF RHOG RHOH
RHOJ RHOQ RHOT1 RHOT2 RHOU RHOV RHPN1 RHPN2 RIBC1 RIBC2 RIC1 RIC3 RIC8A RIC8B RICTOR RIDA RIF1 RIGI RIIAD1 RILP RILPL1 RILPL2 RIMBP2 RIMKLA RIMKLB
RIMOC1 RIMS1 RIMS2 RIMS3 RIMS4 RIN1 RIN2 RIN3 RING1 RINL RINT1 RIOK1 RIOK2 RIOK3 RIOX1 RIOX2 RIPK1 RIPK2 RIPK4 RIPOR1 RIPOR2 RIPOR3 RIPPLY2 RIT1 RITA1
RLF RLIG1 RLIM RLN2 RLN3 RMC1 RMDN1 RMDN2 RMDN3 RMI1 RMI2 RMND1 RMND5A RMND5B RMP64 RNASE1 RNASE11 RNASE13 RNASE2 RNASE3 RNASE4 RNASE8 RNASEH1 RNASEH2A RNASEH2B
RNASEH2C RNASEK RNASEK-C17orf49 RNASEL RNASET2 RND1 RND2 RND3 RNF10 RNF103 RNF11 RNF111 RNF112 RNF113A RNF114 RNF115 RNF121 RNF122 RNF123 RNF125 RNF126 RNF13 RNF130 RNF133 RNF135
RNF138 RNF139 RNF14 RNF141 RNF144A RNF144B RNF145 RNF146 RNF149 RNF150 RNF151 RNF152 RNF157 RNF166 RNF167 RNF168 RNF169 RNF170 RNF175 RNF181 RNF182 RNF183 RNF185 RNF187 RNF19A
RNF19B RNF2 RNF20 RNF207 RNF208 RNF212 RNF212B RNF213 RNF214 RNF215 RNF216 RNF217 RNF220 RNF223 RNF225 RNF227 RNF24 RNF25 RNF26 RNF31 RNF32 RNF34 RNF38 RNF4 RNF40
RNF41 RNF43 RNF44 RNF5 RNF6 RNF7 RNF8 RNFT1 RNFT2 RNGTT RNH1 RNLS RNMT RNPC3 RNPEP RNPEPL1 RNPS1 RO60 ROBO1 ROBO2 ROBO3 ROCK1 ROCK2 ROGDI ROM1
ROMO1 ROPN1L ROR1 ROR2 RORA RORB RORC RP1 RP1L1 RP2 RP9 RPA1 RPA2 RPA3 RPAIN RPAP1 RPAP2 RPAP3 RPE RPE65 RPEL1 RPF1 RPF2 RPGR RPGRIP1
RPGRIP1L RPH3A RPH3AL RPIA RPL10 RPL10A RPL10L RPL11 RPL12 RPL13 RPL13A RPL14 RPL15 RPL17 RPL17-C18orf32 RPL18 RPL18A RPL19 RPL21 RPL22 RPL22L1 RPL23 RPL23A RPL24 RPL26
RPL26L1 RPL27 RPL27A RPL28 RPL29 RPL3 RPL30 RPL31 RPL32 RPL34 RPL35 RPL35A RPL36 RPL36A RPL36A-HNRNPH2 RPL36AL RPL37 RPL37A RPL38 RPL39 RPL39L RPL3L RPL4 RPL41 RPL5
RPL6 RPL7 RPL7A RPL7L1 RPL8 RPL9 RPLP0 RPLP1 RPLP2 RPN1 RPN2 RPP14 RPP21 RPP25 RPP25L RPP30 RPP38 RPP40 RPRD1A RPRD1B RPRD2 RPRM RPRML RPS10 RPS10-NUDT3
RPS11 RPS12 RPS13 RPS14 RPS15 RPS15A RPS16 RPS17 RPS18 RPS19 RPS19BP1 RPS2 RPS20 RPS21 RPS23 RPS24 RPS25 RPS26 RPS27 RPS27A RPS27L RPS28 RPS29 RPS3 RPS3A
RPS4X RPS4Y1 RPS5 RPS6 RPS6KA1 RPS6KA2 RPS6KA3 RPS6KA4 RPS6KA5 RPS6KA6 RPS6KB1 RPS6KB2 RPS6KC1 RPS6KL1 RPS7 RPS8 RPS9 RPSA RPTOR RPUSD1 RPUSD2 RPUSD3 RPUSD4 RRAD RRAGA
RRAGB RRAGC RRAGD RRAS RRAS2 RRBP1 RREB1 RRM1 RRM2 RRM2B RRN3 RRP1 RRP12 RRP15 RRP1B RRP36 RRP7A RRP8 RRP9 RRS1 RSAD1 RSAD2 RSBN1 RSBN1L RSF1
RSL1D1 RSL24D1 RSPH1 RSPH10B RSPH10B2 RSPH14 RSPH3 RSPH4A RSPH6A RSPO1 RSPO2 RSPO4 RSPRY1 RSRC1 RSRC2 RSRP1 RSU1 RTBDN RTCA RTCB RTEL1 RTEL1-TNFRSF6B RTF1 RTF2 RTKN
RTKN2 RTL10 RTL5 RTL6 RTL8A RTL8B RTL8C RTL9 RTN1 RTN2 RTN3 RTN4 RTN4IP1 RTN4R RTN4RL1 RTN4RL2 RTP5 RTRAF RTTN RUBCN RUBCNL RUFY1 RUFY2 RUFY3 RUFY4
RUMY1 RUMY2 RUNDC1 RUNDC3A RUNDC3B RUNX1 RUNX1T1 RUNX2 RUNX3 RUSC1 RUSC2 RUSF1 RUVBL1 RUVBL2 RWDD1 RWDD2A RWDD2B RWDD3 RWDD4 RXFP3 RXFP4 RXRA RXRB RXRG RXYLT1
RYBP RYK RYR1 RYR2 RYR3 S100A1 S100A10 S100A11 S100A13 S100A14 S100A16 S100A2 S100A3 S100A4 S100A5 S100A6 S100A7A S100A7P3 S100A8 S100A9 S100B S100P S100PBP S100Z S1PR1
S1PR2 S1PR3 S1PR4 S1PR5 SAA1 SAA2 SAA2-SAA4 SAAL1 SAC3D1 SACK1A SACK1B SACK1D SACK1E SACK1F SACK1G SACM1L SACS SAE1 SAFB SAFB2 SAG SAGE1 SALL1 SALL2 SALL4
SAMD10 SAMD11 SAMD12 SAMD13 SAMD14 SAMD15 SAMD3 SAMD4A SAMD4B SAMD5 SAMD8 SAMD9 SAMD9L SAMHD1 SAMM50 SAMTOR SANBR SAP130 SAP18 SAP25 SAP30 SAP30BP SAP30L SAPCD1 SAPCD2
SAR1A SAR1B SARAF SARDH SARM1 SARNP SARS1 SARS2 SART1 SART3 SASH1 SASS6 SAT1 SAT2 SATB1 SATB2 SATL1 SAV1 SAXO1 SAXO2 SAXO4 SAXO5 SAXO6 SAYSD1 SBDS
SBF1 SBF2 SBK1 SBK2 SBK3 SBNO1 SBNO2 SC5D SCAF1 SCAF11 SCAF4 SCAF8 SCAI SCAMP1 SCAMP2 SCAMP3 SCAMP4 SCAMP5 SCAND1 SCAND3 SCAP SCAPER SCARA3 SCARA5 SCARB1
SCARB2 SCARF2 SCCPDH SCD SCD5 SCFD1 SCFD2 SCG2 SCG3 SCG5 SCGB1C1 SCGB1C2 SCGB1D2 SCGB2A2 SCGB2B2 SCGN SCHIP1 SCIN SCLT1 SCLY SCMH1 SCML1 SCML2 SCML4 SCN11A
SCN1A SCN1B SCN2A SCN3B SCN4A SCN4B SCN5A SCN7A SCN8A SCN9A SCNM1 SCNN1A SCNN1B SCNN1D SCNN1G SCO1 SCO2 SCOC SCP2 SCPEP1 SCRG1 SCRIB SCRN1 SCRN2 SCRN3
SCRT1 SCRT2 SCUBE1 SCUBE2 SCUBE3 SCX SCYGR1 SCYL1 SCYL2 SCYL3 SDAD1 SDC1 SDC2 SDC3 SDC4 SDCBP SDCBP2 SDCCAG8 SDE2 SDF2 SDF2L1 SDF4 SDHA SDHAF1 SDHAF2
SDHAF3 SDHAF4 SDHB SDHC SDHD SDK1 SDK2 SDR16C5 SDR39U1 SDR42E1 SDSL SEC11A SEC11C SEC13 SEC14L1 SEC14L2 SEC14L3 SEC14L5 SEC14L6 SEC16A SEC16B SEC22A SEC22B SEC22C SEC23A
SEC23B SEC23IP SEC24A SEC24B SEC24C SEC24D SEC31A SEC31B SEC61A1 SEC61A2 SEC61B SEC61G SEC62 SEC63 SECISBP2 SECISBP2L SECTM1 SEH1L SEL1L SEL1L2 SEL1L3 SELE SELENBP1 SELENOF SELENOH
SELENOI SELENOK SELENOM SELENON SELENOO SELENOP SELENOS SELENOT SELENOV SELENOW SELL SELPLG SEM1 SEMA3A SEMA3B SEMA3C SEMA3D SEMA3E SEMA3F SEMA3G SEMA4A SEMA4B SEMA4C SEMA4D SEMA4F
SEMA4G SEMA5A SEMA5B SEMA6A SEMA6B SEMA6C SEMA6D SEMA7A SENP1 SENP2 SENP3 SENP3-EIF4A1 SENP5 SENP6 SENP7 SENP8 SEPHS1 SEPHS2 SEPSECS SEPTIN1 SEPTIN10 SEPTIN11 SEPTIN2 SEPTIN3 SEPTIN4
SEPTIN5 SEPTIN6 SEPTIN7 SEPTIN8 SEPTIN9 SERAC1 SERBP1 SERF2 SERGEF SERHL2 SERINC1 SERINC3 SERINC4 SERINC5 SERP1 SERP2 SERPINA1 SERPINA12 SERPINA3 SERPINA5 SERPINB1 SERPINB2 SERPINB6 SERPINB8 SERPINB9
SERPINC1 SERPINE1 SERPINE2 SERPINE3 SERPINF1 SERPINF2 SERPING1 SERPINH1 SERPINI1 SERTAD1 SERTAD2 SERTAD3 SERTAD4 SERTM1 SESN1 SESN2 SESN3 SESTD1 SET SETBP1 SETD1A SETD1B SETD2 SETD3 SETD4
SETD5 SETD6 SETD7 SETD9 SETDB1 SETDB2 SETMAR SETSIP SETX SEZ6 SEZ6L SEZ6L2 SF1 SF3A1 SF3A2 SF3A3 SF3B1 SF3B2 SF3B3 SF3B4 SF3B5 SF3B6 SFI1 SFMBT1 SFMBT2
SFN SFPQ SFR1 SFRP1 SFRP4 SFSWAP SFT2D1 SFT2D2 SFT2D3 SFTA2 SFTA3 SFTPA1 SFTPA2 SFTPC SFTPD SFXN1 SFXN2 SFXN3 SFXN4 SFXN5 SGCA SGCB SGCD SGCE SGCZ
SGF29 SGIP1 SGK1 SGK2 SGK3 SGMS1 SGMS2 SGO1 SGO2 SGPL1 SGPP1 SGPP2 SGSH SGSM1 SGSM2 SGSM3 SGTA SGTB SH2B1 SH2B2 SH2B3 SH2D2A SH2D3A SH2D3C SH2D4A
SH2D4B SH2D5 SH2D6 SH2D7 SH3BGR SH3BGRL SH3BGRL2 SH3BGRL3 SH3BP1 SH3BP2 SH3BP4 SH3BP5 SH3BP5L SH3D19 SH3GL1 SH3GL3 SH3GLB1 SH3GLB2 SH3KBP1 SH3PXD2A SH3PXD2B SH3RF1 SH3RF2 SH3RF3 SH3TC1
SH3TC2 SH3YL1 SHANK1 SHANK2 SHANK3 SHARPIN SHB SHBG SHC1 SHC2 SHC3 SHC4 SHCBP1 SHD SHE SHF SHFL SHISA2 SHISA3 SHISA4 SHISA5 SHISA7 SHISA8 SHISAL2A SHKBP1
SHLD1 SHLD2 SHLD3 SHMT1 SHMT2 SHOC1 SHOC2 SHOX SHOX2 SHPK SHPRH SHQ1 SHROOM1 SHROOM2 SHROOM3 SHTN1 SIAE SIAH1 SIAH2 SIDT1 SIDT2 SIGIRR SIGLEC15 SIGLEC6 SIGLEC7
SIGLEC8 SIGLEC9 SIGMAR1 SIK2 SIK3 SIKE1 SIL1 SIM1 SIM2 SIMC1 SIN3A SIN3B SINHCAF SIPA1 SIPA1L1 SIPA1L2 SIPA1L3 SIRAL1 SIRAL2 SIRPA SIRPB2 SIRPD SIRPG SIRT1 SIRT2
